Golgi apparatus (subcellular location)
Homo sapiens, Human Protein Atlas

Genes (1279):
ABCA1 ABCA7 ABCB6 ABCC4 ABCC8 ABCG1 ACAP1 ACAP3 ACBD3 ACCS ACHE ACSL4 ADAMTS14 ADAMTS20 ADAMTSL5 ADAT2 ADCY2 ADCY3 ADCY6 ADGRE5 ADGRF3 ADI1 AFP AFTPH AGPAT4
AGTRAP AHSG AIG1 AJM1 AJUBA AKAP5 AKAP9 AKR1E2 AKR7A2 AKR7A3 AKR7L AKT3 AKTIP ALB ALG2 ALKBH5 ALX1 AMBP AMFR AMIGO2 AMY1A AMY1B AMY1C AMY2A AMY2B
ANAPC10 ANGPTL2 ANGPTL8 ANKRD26 ANKRD40 ANKRD49 ANO9 AOC3 AP1AR AP1B1 AP1G1 AP1S1 AP1S2 AP3B2 AP5B1 APAF1 APBA1 APBA2 APC APLP1 APLP2 APOH APOM APP ARCN1
ARFGAP1 ARFGAP2 ARFGAP3 ARFGEF1 ARFGEF2 ARFIP1 ARFIP2 ARFRP1 ARHGAP32 ARHGEF10L ARL1 ARL4D ARMCX3 ARR3 ARSA ARSB ARSI ARSL ASAP1 ASB13 ASB7 ASCC3 ASH1L ASIC1 ASIC4
ASTN1 ATAT1 ATF6 ATM ATP11A ATP2C1 ATP6V0A1 ATP7A ATP7B ATR B2M B3GALNT2 B3GNT7 B3GNT9 B4GALNT3 B4GALT1 B4GALT2 B4GALT3 B4GALT4 B9D2 BARX2 BCL6 BEGAIN BET1L BGN
BHLHA15 BICD2 BIRC6 BLOC1S3 BLZF1 BORCS6 BPNT2 BROX BRSK2 BSDC1 BST2 BTG4 C11orf24 C12orf43 C15orf40 C17orf75 C19orf18 C19orf38 C19orf44 C1orf162 C1QTNF2 C1QTNF3 C1QTNF4 C2orf80 C4BPB
C4orf33 C5AR1 C5orf15 C6orf132 C8orf34 C8orf88 C9orf85 CA7 CACNB3 CALHM5 CALML4 CAMSAP2 CAND1 CANT1 CAPN9 CASP10 CAV1 CAVIN4 CCAR1 CCDC126 CCDC136 CCDC154 CCDC170 CCDC186 CCDC25
CCDC68 CCDC69 CCDC71L CCDC91 CCL15 CCL2 CCN2 CCNB2 CCNI CCNI2 CCPG1 CD1B CD1C CD1E CD2 CD300C CD36 CD37 CD3E CD40LG CD44 CD59 CD68 CD74 CD83
CD99 CDC123 CDC25A CDH1 CDH15 CDH9 CDHR1 CDK13 CDK15 CDK20 CEP83 CEP85 CERT1 CES2 CFAP20DC CFAP410 CGREF1 CHD2 CHEK2 CHI3L1 CHRM4 CHST11 CHST12 CHST13 CHST14
CHST2 CHST3 CIDEB CILK1 CIMIP5 CITED2 CLASP2 CLCN5 CLDN20 CLEC14A CLEC2D CLIP2 CLSPN CLTA CMTM4 CMTM5 CNKSR2 CNTRL COG2 COG3 COG4 COG5 COG6 COG7 COG8
COL16A1 COL17A1 COL18A1 COL20A1 COL8A2 COLEC12 COLGALT1 COMMD9 COMP COMTD1 COPA COPB1 COPB2 COPE COPG1 COQ10A CORO6 CPA2 CPA3 CPEB4 CPNE6 CPQ CRACD CRAT CREG1
CRYL1 CSDE1 CSF2RB CSGALNACT1 CSPG5 CST3 CTAG1A CTAG1B CTNNA1 CTSL CTTN CUL5 CUX1 CWF19L1 CWH43 CXCL16 CXCL8 CXXC4 CYB5D1 CYB5R2 CYP2D6 CYP2U1 CYTH2 DAPK2 DCBLD2
DCC DCLRE1C DDX31 DDX54 DELE1 DENND11 DENND4B DENND4C DENND5A DEPDC1B DHRS11 DHRS12 DHX58 DKK2 DLK1 DLL3 DNAAF2 DNAAF6 DNAH14 DNAJB7 DNAJC5 DNM2 DNM3 DNMBP DOCK4
DPH5 DPP7 DPY30 DRAM2 DRC4 DSCAM DTNB DTX3 DUX4 DVL3 DYM EBAG9 EDN1 EEF1G EFCAB14 EFHD1 EGFR EHF EI24 ELANE EMC8 EMILIN3 ENPP2 ENPP6 ENSG00000254692
ENSG00000265118 ENSG00000271254 ENSG00000282218 ENSG00000284969 ENSG00000286185 ENSG00000290317 ENTPD6 EOMES EPHA2 EPHA5 ERAP2 ERGIC2 ERI2 ERICH5 ERMAP ERV3-1 ESCO2 ESD EVI2A EVI5 EVI5L EXOC3L2 EXT2 F5 FABP3
FABP7 FAM107B FAM114A1 FAM149A FAM161A FAM174A FAM174C FAM178B FAM199X FAM20B FAM20C FAM219A FAM219B FAM222A FAM228B FAM229B FAM241A FAM3C FAM78B FAM89A FAM8A1 FAR2 FBN1 FBXL8 FBXO31
FBXW4 FCGBP FCGR1A FCGR2A FCGR2C FCMR FEM1A FEZ2 FKBP10 FKBP14 FKBP1A FKBP1B FKBP1C FKBP9 FKRP FLNB FLOT1 FMNL2 FMNL3 FNDC3A FPR1 FRMD3 FRMD4A FRMD4B FRMPD2
FSD1L FSTL1 FURIN FUT6 FUT7 FUT8 G2E3 GABRD GAGE1 GAGE10 GAGE12B GAGE12C GAGE12D GAGE12E GAGE12F GAGE12G GAGE12H GAGE12J GAGE13 GAGE2A GAK GAL GALE GALK1 GALNT10
GALNT11 GALNT14 GALNT15 GALNT17 GALNT18 GALNT2 GALNT3 GALNT4 GALNT5 GALNT6 GALNT7 GALNT8 GAPT GARIN1B GASK1B GBA2 GBF1 GBP4 GCC1 GCC2 GCGR GCNT2 GCNT3 GCNT4 GDF11
GDF15 GDF9 GDPD5 GFRA1 GGA1 GGA2 GGA3 GGN GIMAP7 GIPC3 GLB1 GLG1 GLIPR1L2 GLIS3 GLP1R GLT8D1 GLT8D2 GLYATL1 GLYATL1B GLYCTK GNAI1 GNAI3 GNB1 GNB3 GNB4
GNPDA1 GNPDA2 GNPTAB GOLGA1 GOLGA2 GOLGA3 GOLGA4 GOLGA5 GOLGA8A GOLGA8B GOLGB1 GOLIM4 GOLM1 GOLM2 GOLPH3 GOLPH3L GOPC GORAB GORASP1 GORASP2 GOSR2 GPC6 GPR107 GPR108 GPR143
GPSM1 GRAMD2B GRK2 GRK7 GSKIP GSX1 GTPBP1 GUK1 GZMK H1-0 HACL2 HBEGF HCST HDAC3 HDAC5 HEATR5B HELLS HEPN1 HFM1 HGD HHAT HID1 HLA-A HLA-DQB1 HMCN1
HMOX1 HOOK3 HOXB6 HPS3 HS6ST2 HSBP1 HSD17B13 HSPA12A HSPB2 HYI IFITM1 IFNGR2 IFT57 IFT74 IGF2 IGF2R IGFBP1 IGFBP7 IGSF9B IL17RD IL18 IL26 IL6ST INHA INMT
INPP5E INPPL1 IPO5 IRX1 ISLR ITFG1 ITFG2 ITIH2 ITIH5 ITM2A ITM2B JAG1 JAKMIP2 JAM3 JHY KCNF1 KCNJ12 KCNJ18 KCNRG KCNS3 KDELR1 KDM3B KEL KIAA0319L KIAA1210
KIAA1755 KIAA2013 KLF5 KLHL20 KRABD1 LACTB2 LAMC2 LAMTOR1 LAMTOR4 LAPTM4A LAPTM4B LASP1 LAT LAX1 LCA5 LCK LDLRAD1 LFNG LGI4 LHFPL4 LHX1 LIG1 LINGO4 LITAF LMAN2
LMX1A LRAT LRBA LRIG2 LRP2BP LRRC27 LRRC28 LRRC4 LRRC43 LRRC63 LRRC8C LRRN1 LRRTM1 LTBR LY75 LYN LYSET LYZ MAB21L4 MAF MAFB MAGEA9 MAGEA9B MAL MALRD1
MAMLD1 MAN1A1 MAN1A2 MAN2A1 MANEA MANEAL MANSC1 MAPK4 MARCHF1 MARCO MARF1 MASP2 MATN3 MAX MBOAT4 MCTP1 MDFIC MDGA1 MED13L MED8 MEST METTL26 METTL3 MFAP3 MGAT2
MGAT4A MGAT4B MICB MID1 MIF4GD MIMS1 MINAR1 MKRN2OS MLST8 MMP11 MPHOSPH9 MPIG6B MPLKIP MPPE1 MPZL3 MS4A12 MS4A3 MSH6 MTOR MYLK4 MYOM3 MYRIP MZB1 NAA11 NAA25
NAB1 NADSYN1 NAPRT NBAS NBEA NBN NBPF1 NBPF10 NBPF11 NBPF12 NBPF14 NBPF15 NBPF19 NBPF20 NBPF26 NBPF8 NBPF9 NCKAP5 NCOA4 NCOA7 NECAB3 NEDD8 NEO1 NETO1 NETO2
NFE2L2 NHLH1 NIPA2 NIPAL1 NKAPL NKX2-1 NLGN3 NLRP2 NLRP5 NLRP7 NMB NMT2 NNMT NOD2 NOTCH2 NOVA2 NPTX1 NPTX2 NPY NRTN NSF NSG2 NSUN6 NTAN1 NTF4
NUBP1 NUCB1 NUCB2 NUDT18 NUDT7 NYAP1 NYNRIN OAZ2 OCEL1 ODC1 OGFRL1 OLFML2A ORM1 ORM2 OSBP OSBPL10 OSBPL11 OSBPL9 OTUD6B P3H2 PAGE4 PAM PANK3 PAQR8 PARP10
PCDH10 PCDH15 PCDH18 PCDHA1 PCDHA3 PCED1B PCOLCE PCSK5 PDE4B PDE4DIP PDE8A PDGFA PDGFD PDGFRB PDGFRL PDXDC1 PEX5 PEX6 PFDN6 PGPEP1 PHACTR2 PHF20 PHF7 PHKB PI4KB
PIDD1 PIGQ PIK3R2 PIK3R6 PINX1 PIP4K2A PISD PKMYT1 PLA2G3 PLAGL1 PLAU PLCB2 PLCB3 PLCXD3 PLD1 PLEKHA3 PLEKHA8 PLEKHH3 PLPP3 PLPPR3 PLSCR1 PLXNA3 PMEL PMF1 PMF1-BGLAP
PNCK PNPLA8 PNRC2 POC1B-GALNT4 PODXL2 POF1B POFUT3 POFUT4 POLQ POLR1D POMT1 POSTN PPHLN1 PPP1R15B PPP1R1C PPP2R3A PPP2R3C PPP2R5C PPT1 PPT2 PRAM1 PRDM2 PRICKLE2 PRKAA2 PRKAR2B
PRKCD PROCA1 PROSER3 PRR36 PRRG4 PRTFDC1 PRX PSEN1 PSMD11 PSMG1 PTCH1 PTGIS PTGR3 PTGS1 PTHLH PTPN21 PTPRF PWP1 QNG1 QPCTL QSOX1 QSOX2 QTRT2 RAB11FIP4 RAB1B
RAB20 RAB22A RAB27B RAB31 RAB6A RAB6B RAB6C RAB6D RAB8A RABEP2 RAD23A RARRES1 RASGEF1A RASGRF1 RASGRP3 RASSF2 RASSF6 RBFOX1 RBM20 RBP2 RBP5 RC3H1 RCBTB2 REDIC1 RELN
RER1 RET RETREG2 RFC2 RFK RFX2 RFX3 RGL1 RGS18 RHBDD2 RHOF RHOH RIMBP2 RIN2 RINT1 RIOK3 RIPOR1 RIT2 RITA1 RMDN2 RNF121 RNF125 RNF157 RNF182 RNF212B
RNF214 RNF224 RNF24 RNPEP RPGR RPL12 RPRD1A RPS12 RPUSD1 RRAD RRAGA RRAGB RSC1A1 RTL3 RUSF1 RXRA RXYLT1 RYK RYR1 S100A1 S100A3 S1PR2 SACM1L SAMD12 SART1
SCAMP2 SCAMP4 SCAND3 SCARF1 SCG2 SCLY SCN4A SCOC SCPEP1 SCRN2 SCYL3 SDC4 SDCBP2 SDE2 SDF4 SEC11A SEC11C SEC14L5 SEC16A SEC22A SEC22C SELENOP SEMA3C SEMA6D SERPINB8
SERPINE2 SERPINF2 SERTAD1 SGCE SGMS1 SGMS2 SGSM3 SH3BP2 SH3BP5L SHARPIN SHLD1 SIGLEC11 SIGLEC15 SIPA1 SIPA1L2 SIPA1L3 SIX5 SKI SLA2 SLC16A13 SLC17A1 SLC18B1 SLC23A2 SLC24A3 SLC26A11
SLC26A7 SLC29A3 SLC30A5 SLC30A6 SLC30A7 SLC35A2 SLC35A5 SLC35C1 SLC35D2 SLC35D4 SLC35E1 SLC35F2 SLC35F3 SLC35H1 SLC36A4 SLC38A10 SLC38A12 SLC39A14 SLC43A1 SLC5A1 SLC68A1 SLC6A16 SLC6A4 SLC6A9 SLPI
SMAD6 SMAP1 SMCO1 SMG6 SMIM13 SMIM5 SMIM7 SMO SMPDL3B SMYD4 SNAPIN SNCG SNTB2 SNX29 SNX31 SORT1 SOSTDC1 SOX7 SPA17 SPAG11A SPAG11B SPATA25 SPATA6 SPCS1 SPEM1
SPEM2 SPINK4 SPINT2 SPNS1 SPP1 SPRY1 SPRY4 SPSB4 SRCAP SRGN ST6GALNAC1 ST6GALNAC4 ST8SIA2 ST8SIA3 ST8SIA4 STARD13 STH STK26 STMN3 STMN4 STX10 STX12 STX5 STX6 SULT1B1
SURF4 SUSD5 SYAP1 SYCE3 SYDE1 SYDE2 SYNC SYNGR2 SYNGR3 SYNGR4 SYT15 SYT15B SYTL2 SYTL5 TACC3 TAF11 TAF7 TANGO6 TAS1R3 TATDN3 TBC1D14 TBC1D22A TBC1D23 TBC1D5 TCP11L1
TCTN2 TDRD3 TEDC1 TENT4A TEX26 TFAP2D TFR2 TGFB1 TGOLN2 THAP10 THAP2 TIMP1 TIMP3 TJAP1 TLR4 TLR5 TM9SF1 TM9SF3 TMBIM4 TMC8 TMED10 TMED3 TMEM115 TMEM123 TMEM130
TMEM132E TMEM165 TMEM168 TMEM17 TMEM176B TMEM181 TMEM184B TMEM196 TMEM214 TMEM231 TMEM25 TMEM37 TMEM41A TMEM53 TMEM74 TMEM74B TMEM80 TMEM86A TMEM87A TMEM87B TMF1 TMPRSS11E TNFAIP2 TNFRSF11B TNFRSF17
TNFRSF19 TNFSF9 TNNT1 TNRC6A TOM1 TP53I11 TP73 TPD52 TPST1 TRAF3IP2 TRAPPC12 TRAPPC3 TRAPPC3L TRAPPC9 TREM1 TREML1 TRIM22 TRIM55 TRIP11 TRPM1 TRRAP TSC22D3 TSHZ2 TSLP TSNAX
TSPAN3 TSPAN31 TSPAN9 TSPYL5 TSR3 TTC33 TTPAL TTR TVP23B TVP23C TVP23C-CDRT4 TXNDC15 TYMP UBAC1 UBXN6 UCHL3 UGT3A2 ULBP3 UNC13B USO1 USP32 USP33 USP8 VAMP4 VAMP8
VGF VILL VPS37C VPS51 VPS53 VPS54 VTI1A VTI1B VWA5B2 WDFY1 WDR41 WDR44 WDR45B WDR54 WDR77 WDR88 WDTC1 WIPI1 WNT10B WSCD1 WWC1 WWOX WWP1 XKR4 XKR8
YDJC YIF1A YIF1B YIPF1 YIPF2 YIPF3 YIPF4 YIPF5 ZBBX ZBED5 ZBTB5 ZC3H12B ZC3H12C ZC3H6 ZC3HAV1 ZCCHC4 ZCWPW1 ZDHHC11 ZDHHC11B ZDHHC13 ZDHHC17 ZDHHC18 ZDHHC21 ZDHHC3 ZDHHC7
ZDHHC9 ZFAND4 ZFPL1 ZKSCAN2 ZMYM5 ZMYND19 ZNF143 ZNF148 ZNF18 ZNF208 ZNF25 ZNF280D ZNF287 ZNF326 ZNF461 ZNF526 ZNF527 ZNF532 ZNF564 ZNF569 ZNF576 ZNF622 ZNF629 ZNF682 ZNF75D
ZNF90 ZNRF3 ZSCAN23 ZYG11B
